Organism: Xenopus laevis
Source: Alliance of Genome Resources disease annotations
Evidence codes: IEA electronic annotation

Associated genes (6):
- muc5ac.S (mucin 5AC, oligomeric mucus/gel-forming S homeolog): marker via orthology, IEA based on MUC5AC (Hsa)
- tnf.L (tumor necrosis factor L homeolog): marker via orthology, IEA based on TNF (Hsa)
- il6.L (interleukin 6 L homeolog): marker via orthology, IEA based on IL6 (Hsa)
- tnf.S (tumor necrosis factor S homeolog): marker via orthology, IEA based on TNF (Hsa)
- muc5ac.L (mucin 5AC, oligomeric mucus/gel-forming L homeolog): marker via orthology, IEA based on MUC5AC (Hsa)
- il6.S (interleukin 6 S homeolog): marker via orthology, IEA based on IL6 (Hsa)

Disease: corneal ulcer
Loss of epithelial tissue from the surface of the cornea due to progressive erosion and necrosis of the tissue; usually caused by bacterial, fungal, or viral infection.
Identifier: DOID:8463
Synonyms: Ulcerative Keratitides; Ulcerative Keratitis
Parent terms: is a keratitis; is a Ulcer; is a Eye Infections
